Organism: Schizosaccharomyces pombe
Source: Gene Ontology annotations
Aspect: biological process
Evidence codes: EXP inferred from experiment; IBA biological aspect of ancestor; IDA direct assay; IEA electronic annotation; IMP mutant phenotype; ISO sequence orthology; ISS sequence or structural similarity

Genes annotated directly (19):
- pop5 (Rnase P/MRP subunit Pop5): involved in, IDA PMID:25401760; IEA
- sen2 (tRNA-splicing endonuclease catalytic subunit Sen2): involved in, IBA
- rpp21 (RNase MRP subunit): involved in, IDA PMID:25401760; IBA
- pop7 (Rnase P/MRP subunit Pop7): involved in, IDA PMID:25401760; IBA
- rpp40 (Rnase P subunit): involved in, IDA PMID:25401760
- pmt1 (DNA methyltransferase): involved in, IBA
- pop8 (RNase P and RNase MRP subunit Pop8): involved in, IDA PMID:25401760; IEA; IBA
- pop4 (Rnase P/MRP subunit): involved in, IDA PMID:25401760; IEA
- rmp1 (ribonuclease MRP complex subunit): involved in, IDA PMID:25401760
- rpr2 (RNase P subunit Rpr2): involved in, IBA
- rpp1: involved in, IDA PMID:25401760; IEA; IBA
- pop100 (Rnase P/MRP subunit): involved in, IDA PMID:25401760
- thg1: involved in, ISS
- pop23 (Rnase P/MRP subunit): involved in, IDA PMID:25401760; IEA; IBA
- pop6 (protein Pop6): involved in, ISO
- pta1 (cleavage and polyadenylation specificity factor complex subunit Pta1): involved in, ISO
- trm1: involved in, EXP PMID:37805140; IEA; IBA
- sla1 (La-motif domain-containing protein): involved in, IMP PMID:17308035
- rpl701 (RNase MRP subunit, ribosomal protein L7-like Rpl701): involved in, IDA PMID:25401760

Genes annotated directly: involved in, IEA (15):
dus4, trm13, til1, trz1, trz2, trm7, dus1, dus3, dus2, ips1, tyw1, tit1, slm3, ctu1, trm2

Further genes annotated to more specific terms (72):
abh1 ats1 bud32 cbr1 cca1 cca2 cgi121 ctu2 deg1 dph3 elp1 elp2 elp3 elp4 elp5 elp6 fmt1 gon7 kae1 kti12 mss1 nat10 nfs1 pcc1 pgp1
ppm2 pus1 pus2 pus3 pus4 pus7 pus9 qng1 qtr1 qtr2 rex1 rit1 rpc11 rrg8 sen15 sen34 sen54 SPOM_SPAC22H10.05C sua5 tad1 tad2 tad3 tan1 tcd1 tpt1
trl1 trm10 trm11 trm112 trm12 trm140 trm141 trm401 trm402 trm44 trm5 trm6 trm61 trm732 trm734 trm8 trm82 trm9 tum1 tyw3 uba42 urm1

GO term: tRNA processing
The process in which a pre-tRNA molecule is converted to a mature tRNA, ready for addition of an aminoacyl group.
Identifier: GO:0008033
Synonyms: tRNA maturation
Parent terms: is a RNA processing; is a tRNA metabolic process
Child terms with annotated genes: tRNA splicing, via endonucleolytic cleavage and ligation (7); tRNA modification (77); tRNA 3'-end processing (7); mitochondrial tRNA processing (11); tRNA 5'-end processing (8)
